Organism: Homo sapiens
Source: Enrichr library PheWeb 2019
Set type: genes mapped to variants associated with a trait
Resource: http://pheweb.sph.umich.edu/

Genes (17):
- ALDH1A2 (aldehyde dehydrogenase 1 family member A2)
- HS3ST1 (heparan sulfate-glucosamine 3-sulfotransferase 1)
- IL1RAPL1 (interleukin 1 receptor accessory protein like 1)
- KCNK9 (potassium two pore domain channel subfamily K member 9)
- LPIN1 (lipin 1)
- MRC2 (mannose receptor C-type 2)
- MXRA5 (matrix remodeling associated 5)
- NGF (nerve growth factor)
- SOX6 (SRY-box transcription factor 6)
- TBC1D19 (TBC1 domain family member 19)
- THSD7B (thrombospondin type 1 domain containing 7B)
- TPRA1 (transmembrane protein adipocyte associated 1)
- TRIB2 (tribbles pseudokinase 2)
- UBE2E3 (ubiquitin conjugating enzyme E2 E3)
- UTRN (utrophin)
- ZMIZ1 (zinc finger MIZ-type containing 1)
- ZNF441 (zinc finger protein 441)

Gene set: Symptoms affecting skin
